Disease: tonsil cancer
Species: Homo sapiens
Database: Rat Genome Database disease ontology annotations
Identifier: DOID:8858
Synonyms: cancer of tonsil; malignant neoplasm of palatine tonsil; malignant neoplasm of tonsil, faucial; malignant tonsillar tumor; malignant tumor of tonsil; tonsil cancers
Parent terms: is a lymphatic system cancer; is a oropharynx cancer; is a Tonsillar Neoplasms
Child terms with annotated genes: tonsil squamous cell carcinoma (2); adenoid cystic carcinoma (115)
Evidence codes: HEP high-throughput expression pattern

Genes annotated directly (1):
- CXCL8 (C-X-C motif chemokine ligand 8): HEP PMID:31452775

Further genes annotated to more specific terms (117):
AQP1, ARID1A, ARID2, ARID4B, ARID5B, ASPM, ATM, ATR, ATRX, BAP1, BCL11A, BCOR, BCORL1, BRCA1, BRD1, CCND1, CDH1, CMTR2, CNTN6, CREBBP, DAPK1, DTL, DTX4, EFHD1, EN1,
EP300, ERBIN, ESPL1, FANCA, FAT1, FBXW7, FGF16, FGFR2, FGFR3, FGFR4, FOXO3, FOXP2, GAS2, GAS6, GINS2, GUCY1A1, H1-4, H2AC16, HNF1A, HOMER3, HRAS, IGFBP2, IL17RD, INSRR, IRX4,
ISYNA1, ITGB4, JAG1, JAK3, JMJD1C, KANSL1, KAT6A, KDM6A, KDM6B, KMT2C, KRT15, KRT5, MAGI1, MAGI2, MAML3, MAP2K2, MARCKS, MARK2, MECOM, MGA, MIER2, MIR155, MLC1, MORF4L1, MTUS1,
MYB, MYBL1, MYCBP, MYCN, NETO2, NFIB, NOTCH1, NSD1, NTRK3, PCSK1N, PDZK1, PIK3CA, PRKDC, PTEN, PYGB, RBFOX2, SERPINF1, SETD2, SLC24A3, SLC3A2, SLC7A5, SMARCA2, SMARCB1, SMARCE1, SMC1A,
SON, SOX11, SOX4, SRCAP, ST3GAL4, STAG3L1, STAT3, TLK1, TOP2A, TP53, UCHL1, UHRF1, VCAN, WNT5B, XAGE1A, XRN2, ZIM2
